Organism: Sus scrofa
Source: Gene Ontology annotations
Aspect: biological process
Evidence codes: IBA biological aspect of ancestor; IEA electronic annotation; ISS sequence or structural similarity

Genes annotated directly (4):
- DDX4 (DEAD-box helicase 4): involved in, IBA
- DND1 (DND microRNA-mediated repression inhibitor 1): involved in, IEA; ISS
- STAU2 (staufen double-stranded RNA binding protein 2): involved in, IBA
- WT1 (WT1 transcription factor): involved in, ISS

Genes annotated directly: involved in, IEA (11):
- GMCL1 (germ cell-less 1, spermatogenesis associated)
- TDRD5 (tudor domain containing 5)
- DZIP1 (DAZ interacting zinc finger protein 1)
- RARA (retinoic acid receptor alpha)
- A0A8W4FFN2
- DAZL (deleted in azoospermia like)
- TDRD1 (tudor domain containing 1)
- NPR2 (natriuretic peptide receptor 2)
- A0A287AAB7
- BOLL (boule homolog, RNA binding protein)
- DSP (desmoplakin)

Further genes annotated to more specific terms (155):
PFN4 PLN BSP1 CCER1 ABHD2 SPACA1 STRA8 MDK CFAP54 CHD5 CFAP97D1 PDCL2 C1H14orf39 SPACDR DCAF13 TSSK3 DNALI1 CDYL MOS TNP2 CFAP43 YTHDF2 SPATA16 MNS1 NANOS3
IFT81 TDRD12 GARIN1A DEFB4A TPGS1 CFAP65 AGFG1 HMGB2 CFAP44 CFAP61 SPEF2 FAM170A NME5 ACRBP SPPL2C NANOS1 NANOS2 CCDC181 IZUMO3 CATSPER2 ADAD2 PYGO1 KAT5 IHO1 CATSPER3
NPPC SEC23IP LOC100512212 TDRD6 CFAP58 CATSPERE TTLL1 CFAP157 SEPTIN14 BSPH1 TDRD7 CATSPERB TUBG2 CCDC146 SOX30 RNF8 CCIN ROPN1 GABRB3 TTLL5 ARMC12 ZDBF2 DPY19L2 TDRKH PIWIL2
ELSPBP1 TSSK6 DNMT3L BMPR1B TTC21A ZAR1 CFAP20 CTCFL DNAH12 SUN5 FAM209B TRIP13 CFTR PRM1 ING2 ZMYND12 MEI4 SPINK2 MEIG1 DNAH3 SYCP3 LRRC46 BBOF1 DDX25 CCDC136
IQCF1 CYLC1 ROPN1L CATSPERZ ZP3 EDNRA LOC100153093 SPAG17 ZPBP RFX2 ADGB CATSPERD EFCAB9 PLD6 CCR6 MARF1 IQCN EDN1 SLC26A3 GALNTL5 PABPC1L ZNF830 RLN2 TNFAIP6 GK2
DNAH1 CHN2 MEIOC HORMAD1 A0A8W4FQS3 ACTL9 PTN FNDC8 TNP1 STK33 PRM2 BRDT TSSK2 PCSK4 DRC9 PIWIL1 PSME4 RSPH6A ZAR1L CCDC42 CABYR VDAC3 FXR1 CFAP206 ADGRG2
CEP131 TBC1D21 ZGLP1 DRC7 PRMT7

GO term: germ cell development
The process whose specific outcome is the progression of an immature germ cell over time, from its formation to the mature structure (gamete). A germ cell is any reproductive cell in a multicellular organism.
Identifier: GO:0007281
Synonyms: germ-cell development
Parent terms: is a developmental process involved in reproduction; is a cellular process involved in reproduction in multicellular organism; is a cell development; part of gamete generation
Child terms with annotated genes: spermatid development (119); germ-line stem cell division (3); oogenesis (37); oocyte development (21); genomic imprinting (5)
